Organism: Homo sapiens
Source: miEAA, miRPathDB GO Biological process mature

microRNAs (2):
hsa-miR-140-5p hsa-miR-6083

microRNA set: asymmetric cell division
